PKIA (Homo sapiens): relations recorded in MSigDB transcription factor motif sets

PKIA has its expression controlled by ATF4; FOXF2; FOXJ2; FOXO4; GATA1; GATA6; LEF1; LMO2; PAX4; TCF3.